Disease: transient neonatal diabetes mellitus 3
Species: Danio rerio
Database: Alliance of Genome Resources disease annotations
Description: A transient neonatal diabetes mellitus that has material basis in heterozygous mutation in the KCNJ11 gene on chromosome 11p15.
Identifier: DOID:0061172
Synonyms: TNDM3
Parent terms: is a autosomal dominant disease; is a transient neonatal diabetes mellitus
Evidence codes: IEA electronic annotation

Associated genes (1):
- kcnj11 (potassium inwardly rectifying channel subfamily J member 11): implicated via orthology, IEA based on KCNJ11 (Hsa)
